Phenotype: Ochronosis
Species: Homo sapiens
Database: Human Phenotype Ontology gene annotations
Description: Brown or blue-gray discoloration of the skin that can present on the axillary and inguinal areas, face, palms or soles. In addition, blue-black discoloration can be apparent on skin overlying cartilage in which the pigment is deposited, such as the ears. This is a characteristic manifestation of alkaptonuria, which is an autosomal recessively inherited deficiency of homogentisic acid oxidase that results in accumulation of homogentisic acid in collagenous structures. The sclerae are also typically involved.
Identifier: HP:0030764
Synonyms: Ochronotic arthritis
Parent terms: is a Abnormal skin morphology

Genes with this phenotype in their diseases (1):
- HGD (homogentisate 1,2-dioxygenase): Alkaptonuria (ORPHA:56, very frequent); alkaptonuria (OMIM:203500, 58/58)
